Organism: Homo sapiens
Source: Harmonizome dataset GWASdb SNP-Disease Associations
Set type: disease
Association: gene-disease associations by manual GWAS curation
Measurement: genetic association by data aggregation from genome-wide association and other genetic association studies

Genes (1298):
IL33R IL23R HLA-DQA1 RPL22L1 GSTCD AGER LNPEP IPO8 THSD4 GPX2 LPP IL18RAP PROC IL18R1 SLC9A4 INTS12 HTR4 GPATCH4 ATG16L1 TNPO3 MFAP2 SMC1B SMG7 NOTCH4 SNAPC4
RARB BLTP1 SCGB1A1 KCTD10 MED4 CDC123 GOLGB1 TNS1 ENTPD3 NOD2 LRMDA ADGRG6 ZPBP2 TSBP1 GSDMB CARINH PTCH1 IKZF3 SLC9A2 ADAM19 CFDP1 CCDC38 PBX2 FAM13A DNER
CRP ATXN2 GEN1 NDUFA13 PEX6 GNB1L ZSCAN31 SLF2 IL1R1 FAM20A ARHGEF38 SH2B3 RBM39 ABI3BP MRPS17 GPR65 IL36R TGM5 KIAA1328 ARMC2 EEF1D JAKMIP3 LRP1 NMRAL1 NKX2-3
LOC153910 ETS1 NDUFV3 MECOM CDK2 MMP15 PPT2 GPR161 TUSC3 INTS9 TAGAP PLA2G4C TMEM128 ASB1 PYGM ERCC3 RAB23 WWOX DAAM2 CHRNA3 BBS2 CERS5 GATAD2A SORCS2 ITGA1
CASC15 MICB CDKAL1 ADARB2 SPRED2 TMEM156 ORMDL3 CHI3L1 KYAT3 CLRN2 MAPK10 HSD17B12 MBNL1 IL6R MOG PPP1R14C PADI3 ARHGEF17 RABEP1 C1orf115 CARD8 RORA CRB1 LACC1 ASTN2
PUS10 SVEP1 SLC30A8 ODF2L LY6G6D BRCA1 GSDMA RAB5C ATP2C2 CEP43 PCDH15 TAF7 MST1 SNRPN SMAD3 UACA CHD7 TMEM254 SLC24A3 USP13 UROS FBXO38 LOC284294 ARHGEF19 PLXNA4
COL1A2 VPS53 CTSH CDYL STAT3 DCTN5 PITPNC1 ADARB1 IL33 PGBD1 CACNA1I NUBP2 TTC21A AKAP6 TRIM71 DEUP1 LOC100506354 PTPRD PIGF ENTPD1 SPRYD4 PACSIN2 RAB5B RHBDD1 ANK1
SNTG1 ONECUT1 ZBTB20 DDX39B CDH23 NID2 CTNND2 PDE9A NTNG1 LRRC9 DDR1 DCDC2 KANK1 ASXL3 AGL PRKCE GNGT1 P2RX7 TRIM27 CRHR1 ABCC1 SEZ6L DOCK4 GTF2H4 TMEM129
ZNF207 HERC5 CNTLN CSMD1 GAK SYT10 GSTO2 MSH5 HYKK ANXA11 ARHGEF15 BAALC SUOX SNRPF SMG1 CREB5 SEC16A STARD3 ATG10 IKZF4 HLA-C HLA-DPA1 IRF2 TSHZ3 CMAHP
MYT1L GNA14 PTPN2 TNFSF15 HCN1 NTM CLOCK KIF24 BACH2 PML FBXO25 PAX3 IGFLR1 COL16A1 ACOXL GFM1 ANKRD22 PADI2 MTMR3 GALNT16 ZNF503-AS1 HNMT VRK3 LIPF MYO1D
ZMIZ1 TTC41P GABRB3 ABCC3 BNC2 STAMBPL1 DLG2 NDUFS4 ITLN1 ERC2 FOXP1 MTHFD1L PDE1C SLC12A8 UTRN TAMM41 RANGAP1 ATXN7L1 YLPM1 TMOD1 ACAP1 NRG1 ICOSLG KCNIP4 ZNF322
RAD50 PREP REEP1 CYFIP2 TAPBPL LOC285819 RCHY1 TLN2 MMEL1 RAB4B HNF1A CLEC19A FLJ33534 FOCAD NR2C1 NIPAL4 QRSL1 CDH13 ST3GAL3 SGCZ PYHIN1 GSTM3 USF1 LOC644145 IL16
NANP FKBP14 HK1 ARMC1 AKAP13 GRK5 PSMD3 SFTPD GNG4 CLIP3 PSORS1C1 ICOS PPFIA2 OTUD3 RAB38 TTC3 BTN2A1 ANO2 VWF SHISA9 FOXN3 SLC66A3 TRPC7 DHX58 PRKCI
EEF1G CIMIP5 ARHGAP31 PLEK LPIN2 UTP20 SYNE2 PGAP3 CBFA2T3 FMNL2 SOX5 ZNF559 PLCXD2 ZFYVE19 SLC39A12 ADRB2 CHL1 TRPC3 MTNR1B ANTXR1 IL2RB WDR36 ALDH7A1 IQCB1 CPEB4
YIPF7 GTF2H1 ACLY NCAPD2 LMX1A SPRYD7 LIN52 UQCC5 SLC39A10 MED24 SPTLC2 PRKCH RAB31 IREB2 LOC100506403 PRPF6 TAX1BP1 ATPAF1 PDE11A PDE4D KHNYN N4BP2 TYW1 VASP FBXW8
CCHCR1 PRH1-PRR4 NDUFAF2 LOC400794 EMC8 UBE2QL1 POC1B FTO RNF32 SLC25A16 POLR1A SPG7 TSEN2 ABHD12 TMTC1 HPSE2 CNPY4 NAV2 CEP89 PKHD1L1 GAB1 MCTP1 SESN1 SEC31A PSAP
ASIC2 KLHL23 P4HA3 TBC1D1 PRKD1 IL13 RNF150 MCM3AP C21orf91-OT1 STYXL1 RNASET2 ERBB2 MB21D2 FKBP5 PPP3R1 GRIA4 FLCN PM20D2 HSPBAP1 WDR35 EEF1AKMT3 CENATAC CHRNA5 DENND1B SLC22A5
CENPQ RPA2 ZNF117 PPP1R12B AKNAD1 EPHA5 PTPN1 CCDC149 DNAAF9 TTI2 SLC4A4 ANGPT1 TCAP BTNL2 ADTRP RIPOR2 PDE7B SLC7A7 KLHL5 SBF1 GABARAPL2 TESK2 NEDD4L ABHD10 NWD2
NUMB TNFRSF13B EIF2AK1 ZNF148 PLCE1 PRKAA2 SH2D3A MAP3K1 PRKG1 FOXO3 ANXA5 HLA-DPB1 SLC6A17 SRP9 ANG LRRC3C CGGBP1 BICD1 ALDH9A1 RSU1 FER1L4 RHOQ TRERF1 ALDH1L2 ATRNL1
TRA2A CDKL1 FAM227B CHRNA2 SPATA13 PRSS3 MSH3 LRP2BP LOC284837 SURF4 BOC ABCC4 TYMS C4orf33 GRIK2 WNK2 SEMA5A TAP2 MTX3 SOCS5 CRIM1 MIR99AHG KCNQ5 FGF7 ZBTB25
KLB MRPL14 PNMT SAR1A ATP8B1 KCNG4 NDUFAB1 LOC643542 MAGI2 ATG2B PCNX2 EXOSC7 GIPC2 TEP1 SNX29 PDZRN4 SGSM1 EEIG2 UEVLD UBASH3A HIVEP3 ATP11AUN AGFG1 CALN1 DCBLD2
ATG3 TMEM132B NOS2 TSPAN10 NR1I2 SLFN5 PLA1A FBLN5 CAMTA1 KIAA0825 C1QTNF3-AMACR PXYLP1 LEPR CDH17 OXR1 OSTF1 LOC100287329 DCLK1 TNXB STARD13 NMNAT1 ALK GJA1 DPP10 SORCS1
MRPL52 FCRLB SLC22A23 CDHR3 WDR41 FGD6 ERBB3 SMG6 SMARCB1 RIMS1 SOCS6 LOC100507616 KCNQ1 FAS GNA12 ADRA1B CD69 GALNT14 ATXN2L NUP210 LRRC23 LHFPL6 PIGN ACO1 DNAJC1
ZNF665 MKLN1 ZNF333 IGHMBP2 NFATC1 PGM2 KDELR3 CNTN5 ACE HSF2BP DOCK7 PTGS2 CEP72 DCPS AHI1-DT SPATS2L HMGXB3 UBA6 TMF1 RNF14 IGSF3 EYA1 SLC12A1 SRP72 TSGA10
ZNF607 UFSP2 LOC100133286 NMT2 OSBPL3 EAF2 MAST3 WDR27 NFIA BCL2L12 EFCAB6 CTNNA3 TMEM72-AS1 TBCK G2E3 ANKS3 GRM5 VMP1 TMEM61 EPB41L2 SLC5A7 TSHR ZNF804B SLC24A2 NRG3
MYO7B PRKCQ GNA13 MAP3K5 CTSS SERINC5 WDR25 ROBO2 PLAAT5 SNTG2 MACROD2 SYNPO2 SEMA7A KAZN MAVS TLN1 HYDIN ITPR1 ZNF71 PTPRU TBC1D10A WWTR1 TMC3 EPS8L2 GNPTAB
RAB2A MAP3K13 UNC79 COL22A1 XPR1 SEPTIN9 S100B PTPRN2 CPS1 CPSF2 DLGAP1 AKAP12 ZMYND8 TSNARE1 HLA-DQB1 CD82 APTX STYK1 CNDP2 SGPP2 DCAF4 RPS6KA2 CHTOP SEC61A2 ARMS2
AHRR SLC3A1 DOCK2 RFC4 ULK4 PLPP3 BRWD1 CRCP KIF18B ARHGAP8 RASAL1 NRDE2 RAD51 SYNPR CIT RBM6 LOC645177 BLK ITGB5 PEAK1 GSG1L ZNF772 LINC00466 TBCA UBAP2L
YTHDC1 MYH2 ABR AGA ITGA2 XAB2 TTC7A GLIS3 MICAL2 MEI1 DNAH12 TCP11L1 IPCEF1 ASB3 IL1RN ALDH3A2 LY86-AS1 RAPGEF2 MGC27382 TAF1B KCNH1 TNIP1 ANKIB1 RAB39A FOXRED1
TTLL5 PPA1 ZNF501 ZNF10 MLF1 ADGB TSC1 TMEM131L EHD4 XYLT1 SULF1 YES1 TTLL9 MANBA BCAR3 FBXO11 EFCAB14 SYN3 PCNX1 RALB PAK6 IMMP2L NMU CHST14 VIRMA
RARRES1 SMARCA4 BARX2 KIAA0930 TMTC4 NOP14 LOC100507377 MIA2 SLC12A9 EGFLAM GRIN2A SNF8 TRAF5 DAG1 ABCC8 LXN GABRB1 FSTL4 C6orf52 FYB2 UST MUTYH KDM4D AOX2P HLA-DRA
DDX18 HS1BP3 ZNF132 PPM1A FILIP1 CEP68 SCHIP1 PARVB CCT5 ZNF585B SCNN1B PAK5 PIK3IP1 TMEM132D ZNF471 NEGR1 CA10 MYLK RIN3 FER1L6 MEAF6 TGFB1 DOCK10 RYR2 EEPD1
CPNE4 TCF12 PLAGL1 ATF2 MYH4 CACNA2D1 TTC27 HTR1F TNKS ZNF146 FIG4 LSM4 KALRN FRMD4A LRRC4C UNC5C TAF3 SPINT2 USP47 USP48 ATP11A LRRTM4 FSIP1 ARSB B4GALT1
CAMTA2 SLC6A19 POLR1E ADGRB3 FRK IRAK2 LRRC43 LRRC3B CIITA PDZD2 NLRP2 CHID1 GABBR2 ZNF423 ADORA1 STK32A RACK1 MBOAT1 HS3ST2 C12orf60 LOC100506023 COL5A3 C19orf12 ABCB10 POLI
ACP6 CPM TRPM3 ERBB4 LINC01194 LINC00486 SDC2 ABCA11P IL17RA NR1D1 PTGR1 ABLIM1 SIAH3 RPTOR DNHD1 DNAAF10 LRP1B SGMS1 OR2C1 HPN NDUFB7 VARS2 CD55 RBFOX1 ENPP5
RAB3C PINX1 NME4 FANCA DNMT3B SMARCA5 GCK SWI5 VSTM2L TMCO4 BEND5 C8A EFCAB11 SCNN1A MTMR6 C6orf58 UNC13C MCOLN2 CCDC25 TREML2 FAM221A PPP2CA GLB1L3 TASOR BEST1
TCP11L2 SPATC1 SUN1 PHACTR2 SORBS2 DAB1 ATP9A LOC100506985 MTUS2 AK8 FSTL5 SIRAL2 ZNF668 NPC1L1 TMBIM4 CGN GSTA4 ADCY9 LOC441204 DPY19L1P1 HMOX2 AOX1 MAP3K3 C1orf21 LBH
RAB10 CACUL1 HS3ST4 F13A1 MSRA LAMA1 TBC1D15 PLXDC2 MTHFD1 LAMC1 CDH11 FLNB CATSPERD ROPN1 ACTN4 AGGF1 POLR1D FHIP2A ZFYVE1 NECAB2 MPPED2 CNTN4 PKP1 TMCC1 OSMR
FCRL1 MEGF11 STMN2 C6 ERICH1 PTPRT SLC25A21 CARM1 RNF181 THBS4 CD28 APBB2 EYA2 AUTS2 NGFR TIMCC ADCY2 CFAP54 RASSF2 OR51B5 CPVL REPS1 STK39 C19orf38 MYO18B
NEBL CCDC140 ACACA ABCA1 PCDHGC4 ZEB1 GREM2 HACL2 TMEM161B HLA-F-AS1 ZDHHC21 GPLD1 STON2 OFCC1 CDH2 SLC6A5 HERC2 STAT4 PLGRKT TMEM62 DMRT3 PIP5K1B TMEM237 GPR180 DRD2
RBBP5 PPFIBP2 RCC2 UBR3 NPAS3 ABL1 PDE1A MTERF4 RBM18 ETFRF1 KAT2B SLC39A11 PTPRR ANLN ABCB11 FAM149A KCNQ4 TRAF3IP3 PAX8 GRIN2B YAF2 RMP64 ZNF215 SUSD4 NDUFS8
HECW1 CRYBG1 MAP3K7CL MEIS2 MYO10 SLC2A12 TANGO2 TBCD EIF3D TXNRD2 LRRC28 UBE2D3 NCAM2 HPF1 TACR3 USP3 RNF43 PHYH GYS2 CEP350 NIN ATF5 RABGAP1L SMPD3 SLC35D4
RBM25 TNFSF11 TUT7 SPINK8 ZNF3 LOC100506664 SBNO2 ANKAR WDFY2 CACNA1C NFKBIZ UQCRB CMBL SCARB1 SLC45A2 SCAMP1 MRPL36 EXT1 TBC1D7 TRIM34 RNF212 PTPRO BIRC5 RCBTB1 MEIOB
SLC35F3 GNL2 MYLK-AS1 SPTBN1 PI16 PTGIS PNPLA3 SHANK3 PSMA2 CNST RMDN3 C1orf162 RUNX2 RSPRY1 USP49 L3HYPDH INKA2 CNGB1 GUCY2C CFAP61 LIMK2 IL17RD TRIM54 ZNF304 DNM1
RESF1 FBXO45 CPT1A FHIP2B SGCD NEK9 EIF4G3 LOC100630923 RBMS2 ART3 IVD FAM81A AKAP3 KMO VAMP8 SH3TC1 FRYL MYH11 LYRM7 ZG16B ELAPOR1 RGL1 PLEC IRS1 WASL
ASRGL1 AXIN1 DGKE TARBP1 DGKD CSF3R PUS7L MAEA ANXA6 NDC80 NMT1 STX7 ME2 FLYWCH1 TMEM232 ADCY10 PLEKHG4B DEAF1 SRC PVT1 PAXIP1 ARHGAP26 MGME1 SESTD1 LRRC47
MCMBP LSM14A GCKR MAS1 CCDC174 PRRC2A TMEM220 XPO7 AK5 GSR IL10 BCAS4 HECW2 FLVCR1 SP140 RPN2 MIB1 ABCC10 HIGD1C PLEKHM3 ENAH DNAH17 CPLX4 GGNBP2 RAMP1
NLRC5 IFT57 CDC16 WNT16 IQGAP1 NOM1 WNT3 NCOA4 GATB TMEM140 RAB14 DYRK1A PYY TESPA1 NUP188 LINC00254 RBM27 PRPSAP2 ITGB1BP1 ROBO1 GALNT10 TTC17 HMBOX1 ZNF616 GFM2
HFE PFN4 DOCK9 MEIS1 ADGRD2 WDR59 WNT5B PPP1CB FYB1 MADD ZNF57 ITGB3BP SEMA3F DLEU2 TOR3A FKBP15 SUFU TRIM44 TRPV3 PALD1 ATXN1 NDRG4 CPNE5 GATA4 UTP18
C1orf52 OMA1 ZNF429 SPAST ERC1 LRGUK RNF10 LPCAT1 STIMATE-MUSTN1 CDC34 CRYAB NUP50 YBX1 FURIN GLI3 NCOA1 DMXL2 OXTR CDCA7 RDH10 KLF12 ARHGAP40 CRYBG2 ZNF75A ESR1
CUL5 NARS2 KREMEN1 GLCCI1 IGFBPL1 ZNF221 INPP1 HLA-DMB PSMG2 LYPD5 ATM COG5 TMC2 LRP2 CSRNP2 LOC100130987 LSS KLHDC8B AGR2 LOC100506498 ATP2B4 MOV10L1 ST8SIA6 BBS12 ZNF767P
LRRC69 CADPS ABCF2 RIPK1 UBE2E1 CRHBP SLAIN1 SRPK2 AK3 FBXL17 IQGAP2 CBLB CEP63 SLC17A7 ODF1 SHLD1 TANC1 KLF3 ADAMTS12 COL24A1 KIAA1217 ZBTB40 SNAP91

Gene set: obstructive lung disease
Link: http://jjwanglab.org/gwasdb/gwasdb2/gwasdb2/go_trait/DOID:2320
